GO term: cardiac muscle tissue morphogenesis
Species: Sus scrofa
Database: Gene Ontology annotations
Description: The process in which the anatomical structures of cardiac muscle tissue are generated and organized.
Identifier: GO:0055008
Synonyms: heart muscle morphogenesis
Parent terms: is a muscle tissue morphogenesis; part of heart morphogenesis; part of cardiac muscle tissue development
Child terms with annotated genes: cardiac muscle tissue growth involved in heart morphogenesis (1); atrial cardiac muscle tissue morphogenesis (3); ventricular cardiac muscle tissue morphogenesis (25)
Aspect: biological process
Evidence codes: IBA biological aspect of ancestor; IEA electronic annotation

Genes annotated directly (1):
- MYLK2 (myosin light chain kinase 2): involved in, IBA; IEA

Genes annotated directly: involved in, IEA (5):
- ZFPM1 (zinc finger protein, FOG family member 1)
- ZFPM2 (zinc finger protein, FOG family member 2)
- TBX20 (T-box transcription factor 20)
- NOTCH1 (notch receptor 1)
- NKX2-5 (NK2 homeobox 5)

Further genes annotated to more specific terms (23):
- S1PR1 (sphingosine-1-phosphate receptor 1)
- MED1 (mediator complex subunit 1)
- SMAD7 (SMAD family member 7)
- PKP2 (plakophilin 2)
- TNNT2 (troponin T2, cardiac type)
- TGFB1 (transforming growth factor beta 1)
- TNNC1 (troponin C1, slow skeletal and cardiac type)
- HAND1 (heart and neural crest derivatives expressed 1)
- ENG (endoglin)
- LRP2 (LDL receptor related protein 2)
- FOXH1 (forkhead box H1)
- MYL3 (myosin light chain 3)
- TGFBR1 (transforming growth factor beta receptor 1)
- ISL1 (ISL LIM homeobox 1)
- PROX1 (prospero homeobox 1)
- SMAD4 (SMAD family member 4)
- EDNRA (endothelin receptor type A)
- BMP10 (bone morphogenetic protein 10)
- DLL4 (delta like canonical Notch ligand 4)
- POU4F1 (POU class 4 homeobox 1)
- TNNI3 (troponin I3, cardiac type)
- DSP (desmoplakin)
- MYBPC3 (myosin binding protein C3)
